# glomerular mesangial cell proliferation

Organism: Homo sapiens
Source: Gene Ontology annotations
Aspect: biological process
Evidence codes: ISS sequence or structural similarity

The multiplication or reproduction of glomerular mesangial cells, resulting in the expansion of the population.

Genes annotated directly (1):
- EGR1 (early growth response 1): involved in, ISS

Further genes annotated to more specific terms (1):
- PDGFRB (platelet derived growth factor receptor beta)

Identifier: GO:0072110
Parent terms: is a cell proliferation involved in kidney development; part of glomerular mesangium development
Child terms with annotated genes: metanephric glomerular mesangial cell proliferation involved in metanephros development (1)
